microRNA set: rRNA catabolic process (GO:0016075)
Species: Mus musculus
Database: miEAA, GO Annotations indirect mature

microRNAs (25):
- mmu-miR-362-3p
- mmu-miR-3065-5p
- mmu-miR-665-3p
- mmu-miR-3082-5p
- mmu-miR-546
- mmu-miR-329-3p
- mmu-miR-17-5p
- mmu-miR-292a-5p
- mmu-miR-301b-3p
- mmu-miR-1195
- mmu-miR-298-5p
- mmu-miR-139-5p
- mmu-miR-339-5p
- mmu-miR-706
- mmu-miR-3089-5p
- mmu-miR-290a-5p
- mmu-miR-10a-5p
- mmu-miR-5135
- mmu-miR-10b-5p
- mmu-miR-804
- mmu-miR-450b-5p
- mmu-miR-759
- mmu-miR-129-5p
- mmu-miR-33-5p
- mmu-miR-709
